Gene set: salivary gland cell autophagic cell death (GO:0035071)
Species: Drosophila melanogaster
Database: FlyEnrichr library GO Biological Process GeneRIF Predicted zscore
Set type: genes predicted for the term from their co-expression with genes already linked to it

Genes (74):
Acsl Als2 anchor AP-1gamma Ask1 Atg13 Atg2 Best1 Bruce CenG1A CG3632 CG42637 chico cnc crq dia Dif Dys eas egh fbl for foxo fwd GlcT
Gyc76C gzl Hip14 Hnf4 Indy Ire1 Irk1 Itpr jvl l(2)gl Lapsyn Lk6 Lpin mbc Mctp Mmp1 Mondo mthl10 Myd88 mys par-1 Pcf11 PGRP-LC PGRP-LF Pkn
Pld PlexA Plp Prestin Ptp4E puc Rac2 Rel rhea Rim2 Rme-8 Sap-r scb Sesn Slik Stat92E Su(dx) Tak1 Tango1 Trpml tud WASp Wdr62 whd
